Structure: suture
Species: Mus musculus
Database: Alliance of Genome Resources curated wild-type expression
Identifier: EMAPA:19198
Parent terms: is a fibrous joint
Child terms with annotated genes: craniofacial suture (67)
Aspect: anatomical structure

Genes expressed here (9):
- Bcl11b (B cell leukemia/lymphoma 11B): (TS26, immunohistochemistry) PMID:25511173
- Bmp4 (bone morphogenetic protein 4): (TS25, RNA in situ) PMID:10467942
- Ephb2 (Eph receptor B2): (TS26, knock-in reporter) PMID:23129351
- Fgf10 (fibroblast growth factor 10): (TS26, RNA in situ) PMID:11274405
- Fgf9 (fibroblast growth factor 9): (TS25, RNA in situ) PMID:11900978
- Fgfr1 (fibroblast growth factor receptor 1): (TS26, RT-PCR) PMID:27756203
- Fgfr2 (fibroblast growth factor receptor 2): (TS24, RNA in situ) PMID:12756187; (TS26, RNA in situ) PMID:11274405; 1 more
- Nog (noggin): (TS26, immunohistochemistry) PMID:27756203
- Runx2 (runt related transcription factor 2): (TS26, immunohistochemistry) PMID:27756203

Further genes annotated to more specific terms (60):
Fgf12, Frem1, Fgf2, Ctnna2, Mlip, Gsk3a, Fgf15, Col8a1, Col22a1, Fgf1, Tnn, Fgf5, Fgf20, Myh8, Cyp26b1, Fgf23, Col2a1, Col10a1, Bglap2, Zic1, Postn, Fgf16, Six1, Nell1, Fgfr3,
Sox9, Capn6, Tnmd, Fgf8, Tcf7, Bmp8a, Icam1, Fgf14, Col5a1, Twist1, Col1a2, Cpxm2, Il11ra1, Edil3, Spon1, Sgms2, Fgf7, Bglap, Gsk3b, Col1a1, Fgf17, Fgf11, Fgf18, Ibsp, Fgf21,
Lgr5, Dkk1, Msx2, Tcf12, Igfbp3, Sfrp2, Acta2, Fgf13, Fgf6, Efnb2
